Organism: Rattus norvegicus
Source: Rat Genome Database disease ontology annotations
Evidence codes: ISO sequence orthology; ISS sequence or structural similarity

Genes annotated directly (194):
- Abca4: ISO from ClinVar PMID:10090887
- Abcc6: ISO from ClinVar PMID:15723264
- Abhd12: ISO from ClinVar PMID:25741868
- Aco2: ISO from ClinVar PMID:25741868
- Adgra3: ISO from ClinVar PMID:25741868
- Adgrv1: ISO from ClinVar PMID:25741868
- Afg3l2: ISO from ClinVar PMID:25741868
- Ahi1: ISO from ClinVar PMID:18054307
- Alg1: ISO from ClinVar PMID:25741868
- Alms1: ISO from ClinVar PMID:25741868
- Amer1: ISO from ClinVar PMID:25741868
- Ap5z1: ISO from ClinVar PMID:25741868
- Arhgef18: ISO from ClinVar PMID:25741868
- Arid1b: ISO from ClinVar PMID:25741868
- Arl6: ISO from ClinVar PMID:25741868
- Atad3a: ISO from ClinVar PMID:25741868
- Atp1a3: ISO from ClinVar PMID:25741868
- Bbs10: ISO from ClinVar PMID:25741868
- Bbs9: ISO from ClinVar PMID:25741868
- Bicd2: ISO from ClinVar PMID:25741868
- Btd (biotinidase): ISO from ClinVar PMID:10400129
- Cabp4: ISO from ClinVar PMID:25741868
- Cacna1c: ISO from ClinVar PMID:25741868
- Cacna1f: ISO from ClinVar PMID:11281458
- Cacna2d4: ISO from ClinVar PMID:17576681
- Camta1: ISO from ClinVar PMID:25741868
- Cask (calcium/calmodulin dependent serine protein kinase): ISO from ClinVar PMID:18414213
- Cc2d2a: ISO from ClinVar PMID:17576681
- Cct3: ISO from ClinVar PMID:25741868
- Cdh23: ISO from ClinVar PMID:24033266
- Cdhr1: ISO from ClinVar PMID:25741868
- Cep19: ISO from ClinVar PMID:25741868
- Cep250: ISO from ClinVar PMID:25741868
- Cep290 (centrosomal protein 290): ISO from ClinVar PMID:25741868
- Cep78: ISO from ClinVar PMID:25741868
- Chd4: ISO from ClinVar PMID:25741868
- Clrn1 (clarin 1): ISO from ClinVar PMID:20717163
- Cnga3: ISO from ClinVar PMID:11536077
- Cngb1: ISO from ClinVar PMID:25741868
- Cntnap1: ISO from ClinVar PMID:25741868
- Col2a1: ISO from ClinVar PMID:25741868
- Col4a1: ISO from ClinVar PMID:25741868
- Col9a1: ISO from ClinVar PMID:25741868
- Crb1: ISO from ClinVar PMID:25741868
- Csf1r: ISO from ClinVar PMID:24120500
- Cspp1: ISO from ClinVar PMID:25741868
- Ctnnd2: ISO from ClinVar PMID:25741868
- Cwc27: ISO from ClinVar PMID:25741868
- Cyp4v3: ISO from ClinVar PMID:25741868
- Ddx3x: ISO from ClinVar PMID:25741868
- Dnajc30: ISO from ClinVar PMID:25741868
- Dnm1l: ISO from CTD PMID:17460227
- Dthd1: ISO from ClinVar PMID:25741868
- Dync2h1: ISO from ClinVar PMID:25741868
- Echs1: ISO from ClinVar PMID:25741868
- Eef1a2: ISO from ClinVar PMID:25741868
- Efemp1: ISO from ClinVar PMID:25741868
- Espn: ISO from ClinVar PMID:25741868
- Fbln5: ISO from ClinVar PMID:19194475
- Fdxr: ISO from ClinVar PMID:25741868
- Flvcr1 (FLVCR choline and heme transporter 1): ISO from ClinVar PMID:25741868
- Foxp1: ISO from ClinVar PMID:25741868
- Gls: ISO from ClinVar PMID:25741868
- Gpr179: ISO from ClinVar PMID:22325361
- Grm6: ISO from ClinVar PMID:25741868
- Gucy2e: ISO from ClinVar PMID:25741868
- Hexb: ISO from ClinVar PMID:25741868
- Hibch: ISO from ClinVar PMID:25741868
- Idh3b (isocitrate dehydrogenase (NAD(+)) 3 non-catalytic subunit beta): ISO from ClinVar PMID:25741868
- Ift140: ISO from ClinVar PMID:25741868
- Ift172: ISO from ClinVar PMID:25741868
- Ift74: ISO from ClinVar PMID:25741868
- Inpp5e: ISO from ClinVar PMID:25741868
- Invs: ISO from ClinVar PMID:25741868
- Isca2: ISO from ClinVar PMID:25539947
- Itm2b (integral membrane protein 2B): ISO from ClinVar PMID:25741868
- Kcnv2: ISO from ClinVar PMID:25741868
- Kiaa1549: ISO from ClinVar PMID:25741868
- Kif1a: ISO from ClinVar PMID:25265257
- Kif3b: ISO from ClinVar PMID:25741868
- Lama1: ISO from ClinVar PMID:25741868
- Lca5: ISO from ClinVar PMID:25741868
- Lrit3: ISO from ClinVar PMID:25741868
- Lrp2 (LDL receptor related protein 2): ISO from ClinVar PMID:24406863
- Mecr: ISO from ClinVar PMID:17576681
- Mertk: ISO from ClinVar PMID:22939401
- Mfn2: ISO from ClinVar PMID:25741868
- Mief1: ISO from ClinVar PMID:25741868
- Mks1: ISO from ClinVar PMID:25741868
- Mrps34: ISO from ClinVar PMID:25741868
- mt-Atp6: ISO from ClinVar PMID:25741868
- mt-Co1: ISO from ClinVar PMID:28027978
- mt-Nd1: ISO from ClinVar PMID:10976107
- mt-Nd4 (NADH dehydrogenase 4, mitochondrial): ISO from ClinVar PMID:10976107
- Mtrfr: ISO from ClinVar PMID:25741868
- Myo7a: ISO from ClinVar PMID:24033266
- Naaladl1: ISO from ClinVar PMID:25741868
- Nadk2: ISO from ClinVar PMID:25741868
- Nbas: ISO from ClinVar PMID:25741868
- Ndufa10 (NADH:ubiquinone oxidoreductase subunit A10): ISO from ClinVar PMID:25741868
- Ndufs2: ISO from ClinVar PMID:17576681
- Ndufs3 (NADH:ubiquinone oxidoreductase core subunit S3): ISO from CTD PMID:14729820
- Nmnat1: ISO from CTD PMID:22842229
- Nphp4: ISO from ClinVar PMID:25741868
- Nr2e3: ISO from ClinVar PMID:25741868
- Nr2f1 (nuclear receptor subfamily 2, group F, member 1): ISO from ClinVar PMID:25741868
- Oat: ISO from ClinVar PMID:25741868
- Opa1: ISO from ClinVar PMID:11440988; ISO PMID:16735988; ISS from MouseDO
- Opa3: ISO from ClinVar PMID:25741868
- Otx2 (orthodenticle homeobox 2): ISO from ClinVar PMID:25741868
- P3h2: ISO from ClinVar PMID:24172257
- Pank2: ISO from ClinVar PMID:25741868
- Pax2: ISO from ClinVar PMID:25741868
- Pax6: ISO from ClinVar PMID:25741868
- Pcare: ISO from ClinVar PMID:25741868
- Pcdh15: ISO from ClinVar PMID:24033266
- Pde6c: ISO from ClinVar PMID:25741868
- Pdha1: ISO from ClinVar PMID:21914562
- Pex1: ISO from ClinVar PMID:10447258
- Pex26: ISO from ClinVar PMID:25741868
- Pex5: ISO from ClinVar PMID:25741868
- Pex6: ISO from ClinVar PMID:15542397
- Pgk1: ISO from ClinVar PMID:25741868
- Phyh (phytanoyl-CoA 2-hydroxylase): ISO from ClinVar PMID:25133751
- Pias3: ISO from ClinVar PMID:25741868
- Plk4: ISO from ClinVar PMID:25741868
- Pnpla6 (patatin like domain 6, lysophospholipase): ISO from ClinVar PMID:25741868
- Poc5: ISO from ClinVar PMID:25741868
- Prom1: ISO from ClinVar PMID:24265693
- Pros1: ISO from ClinVar PMID:25741868
- Rab28: ISO from ClinVar PMID:25741868
- Rb1: ISO from ClinVar PMID:25741868
- Rbp3: ISO from ClinVar PMID:19074801
- Reep6: ISO from ClinVar PMID:25741868
- Rgr: ISO from ClinVar PMID:25741868
- Rgs9: ISO from ClinVar PMID:25741868
- Rlbp1: ISO from ClinVar PMID:25741868
- Rom1: ISO from ClinVar PMID:25741868
- Rp1: ISO from ClinVar PMID:18791550
- Rp1l1: ISO from ClinVar PMID:20826268
- Rp9: ISO from ClinVar PMID:25741868
- Rpgr: ISO from ClinVar PMID:25741868
- Rpgrip1: ISO from ClinVar PMID:25741868
- Rpgrip1l: ISO from ClinVar PMID:25741868
- Rpl24: ISS from MouseDO
- Rtn4ip1: ISO from ClinVar PMID:25741868
- Ryr1: ISO from ClinVar PMID:10051009
- Samd11: ISO from ClinVar PMID:25741868
- Scaper (S-phase cyclin A-associated protein in the ER): ISO from ClinVar PMID:25741868
- Sclt1: ISO from ClinVar PMID:25741868
- Sdha: ISO from ClinVar PMID:25741868
- Sdhb (succinate dehydrogenase complex iron sulfur subunit B): ISO from ClinVar PMID:25741868
- Sema4a: ISO from ClinVar PMID:24265693
- Slbp: ISO from CTD PMID:30695021
- Slc19a2: ISO from ClinVar PMID:19643445
- Slc25a46: ISO from ClinVar PMID:25741868; ISO from CTD PMID:26168012
- Slc52a2: ISO from ClinVar PMID:22864630
- Slc5a6: ISO from ClinVar PMID:25741868
- Sos1: ISO from ClinVar PMID:25741868
- Spata7: ISO from ClinVar PMID:25741868
- Ssbp1: ISO from ClinVar PMID:25741868
- Stag2: ISO from ClinVar PMID:25741868
- Stk4: ISO from ClinVar PMID:22174160
- Surf1: ISO from ClinVar PMID:10443880
- Tbcd: ISO from CTD PMID:27666370
- Tmem126a: ISO from ClinVar PMID:25741868
- Tmem63a: ISO from ClinVar PMID:25741868
- Topors: ISO from ClinVar PMID:25741868
- Trappc4: ISO from ClinVar PMID:25741868
- Trnt1: ISO from ClinVar PMID:25741868
- Trpm1: ISO from ClinVar PMID:25741868
- Tspan12: ISO from ClinVar PMID:25741868
- Ttll5: ISO from ClinVar PMID:25741868
- Ttpa: ISO from ClinVar PMID:25741868
- Tuba1a: ISO from ClinVar PMID:25741868
- Tubgcp4: ISO from ClinVar PMID:25741868
- Tubgcp6: ISO from ClinVar PMID:25741868
- Twnk: ISO from ClinVar PMID:25741868
- Ubr5: ISO from ClinVar PMID:23029623
- Unc80: ISO from ClinVar PMID:28492532
- Ush1c (USH1 protein network component harmonin): ISO from ClinVar PMID:12136232
- Ush1g: ISO from ClinVar PMID:24033266
- Ush2a (usherin): ISO from ClinVar PMID:10729113
- Usp45: ISO from ClinVar PMID:25741868
- Wdpcp: ISO from ClinVar PMID:25741868
- Wdr19: ISO from ClinVar PMID:25741868
- Wdr45: ISO from ClinVar PMID:23176820
- Wdr81: ISO from ClinVar PMID:25741868
- Wfs1: ISO from ClinVar PMID:10521293; ISO PMID:23595122
- Whrn: ISO from ClinVar PMID:24033266
- Zfp236: ISO from ClinVar PMID:25741868
- Zfp423: ISO from ClinVar PMID:25741868
- Zfp513: ISO from ClinVar PMID:25741868
- Znf408: ISO from ClinVar PMID:25741868

Genes annotated directly: ISO from ClinVar (5):
- Scn2a (sodium voltage-gated channel alpha subunit 2)
- Lrpprc (leucine-rich pentatricopeptide repeat containing)
- Pls1 (plastin 1)
- Pmpca (peptidase, mitochondrial processing subunit alpha)
- Camk2b (calcium/calmodulin-dependent protein kinase II beta)

Further genes annotated to more specific terms (102):
- Yme1l1 (YME1-like 1 ATPase)
- Parl (presenilin associated, rhomboid-like)
- Tmem218 (transmembrane protein 218)
- Gjc2 (gap junction protein, gamma 2)
- Rbmx (RNA binding motif protein, X-linked)
- Fat2 (FAT atypical cadherin 2)
- Tubb3 (tubulin, beta 3 class III)
- Polg2 (DNA polymerase gamma 2, accessory subunit)
- Stxbp1 (syntaxin binding protein 1)
- Hars1 (histidyl-tRNA synthetase 1)
- Nkx6-2 (NK6 homeobox 2)
- Atp2b3 (ATPase plasma membrane Ca2+ transporting 3)
- Fa2h (fatty acid 2-hydroxylase)
- Prps1 (phosphoribosyl pyrophosphate synthetase 1)
- Chp1 (calcineurin-like EF-hand protein 1)
- Sdccag8 (SHH signaling and ciliogenesis regulator SDCCAG8)
- Sod2 (superoxide dismutase 2)
- Kremen1 (kringle containing transmembrane protein 1)
- Pum1 (pumilio RNA-binding family member 1)
- Exosc8 (exosome component 8)
- Elovl4 (ELOVL fatty acid elongase 4)
- Slc44a1 (solute carrier family 44 member 1)
- Tgfbr1 (transforming growth factor, beta receptor 1)
- Rdh12 (retinol dehydrogenase 12)
- Vamp1 (vesicle-associated membrane protein 1)
- Ttbk2 (tau tubulin kinase 2)
- Atp1a2 (ATPase Na+/K+ transporting subunit alpha 2)
- Cacnb4 (calcium voltage-gated channel auxiliary subunit beta 4)
- Cacna1g (calcium voltage-gated channel subunit alpha1 G)
- Ift54 (intraflagellar transport 54)
- mt-Nd2 (NADH dehydrogenase 2, mitochondrial)
- Klc2 (kinesin light chain 2)
- Dnmt1 (DNA methyltransferase 1)
- Pex10 (peroxisomal biogenesis factor 10)
- Cdk19 (cyclin-dependent kinase 19)
- Tbce (tubulin folding cofactor E)
- Tuba4a (tubulin, alpha 4A)
- Sacs (sacsin molecular chaperone)
- Scn8a (sodium voltage-gated channel alpha subunit 8)
- Borcs8 (BLOC-1 related complex subunit 8)
- Cisd2 (CDGSH iron sulfur domain 2)
- Sptan1 (spectrin, alpha, non-erythrocytic 1)
- Hpdl (4-hydroxyphenylpyruvate dioxygenase-like)
- Syne1 (spectrin repeat containing nuclear envelope protein 1)
- Iqcb1 (IQ motif containing B1)
- Tbc1d20 (TBC1 domain family, member 20)
- Sec31a (SEC31 homolog A, COPII component)
- Apob (apolipoprotein B)
- Rab3gap2 (RAB3 GTPase activating non-catalytic protein subunit 2)
- Antxr1 (ANTXR cell adhesion molecule 1)
- Apoa4 (apolipoprotein A4)
- Fdx2 (ferredoxin 2)
- Coq4 (coenzyme Q4)
- mt-Nd4l (NADH dehdrogenase 4L, mitochondrial)
- Rab18 (RAB18, member RAS oncogene family)
- Nphp1 (nephrocystin 1)
- Ddhd2 (DDHD domain containing 2)
- Galc (galactosylceramidase)
- C1h19orf12 (similar to human chromosome 19 open reading frame 12)
- mt-Nd6 (NADH dehydrogenase 6, mitochondrial)
- Cln6 (CLN6, transmembrane ER protein)
- Rab3gap1 (RAB3 GTPase activating protein catalytic subunit 1)
- Naglu (N-acetyl-alpha-glucosaminidase)
- mt-Nd5 (NADH dehydrogenase 5, mitochondrial)
- mt-Nd3 (NADH dehydrogenase 3, mitochondrial)
- Lrat (lecithin retinol acyltransferase)
- Syne2 (spectrin repeat containing nuclear envelope protein 2)
- mt-Co3 (cytochrome c oxidase III, mitochondrial)
- Dab1 (DAB adaptor protein 1)
- Prickle3 (prickle planar cell polarity protein 3)
- Igf1 (insulin-like growth factor 1)
- Vwde (von Willebrand factor D and EGF domains)
- Ccdc88c (coiled-coil and HOOK domain protein 88C)
- Rpe65 (retinoid isomerohydrolase RPE65)
- Kcnma1 (potassium calcium-activated channel subfamily M alpha 1)
- Polr3a (RNA polymerase III subunit A)
- Il1a (interleukin 1 alpha)
- Cyp7b1 (cytochrome P450 family 7 subfamily B member 1)
- Timm8a1 (translocase of inner mitochondrial membrane 8A1)
- Il1b (interleukin 1 beta)
- Setx (senataxin)
- Kif1c (kinesin family member 1C)
- mt-Cytb (cytochrome b, mitochondrial)
- Ankfy1 (ankyrin repeat and FYVE domain containing 1)
- Mars2 (methionyl-tRNA synthetase 2, mitochondrial)
- Mtpap (mitochondrial poly(A) polymerase)
- Tp53 (tumor protein p53)
- Tmem67 (transmembrane protein 67)
- Snf8 (SNF8 subunit of ESCRT-II)
- Kiaa0586 (KIAA0586 homolog)
- Mcat (malonyl-CoA-acyl carrier protein transacylase)
- Cep164 (centrosomal protein 164)
- Ndufaf5 (NADH:ubiquinone oxidoreductase complex assembly factor 5)
- Ephx1 (epoxide hydrolase 1)
- Pik3r5 (phosphoinositide-3-kinase, regulatory subunit 5)
- Ahdc1 (AT hook, DNA binding motif, containing 1)
- Dars2 (aspartyl-tRNA synthetase 2 (mitochondrial))
- Ampd2 (adenosine monophosphate deaminase 2)
- Ttc21b (tetratricopeptide repeat domain 21B)
- Cdk13 (cyclin-dependent kinase 13)
- Znhit3 (zinc finger, HIT-type containing 3)
- Kcna3 (potassium voltage-gated channel subfamily A member 3)

Disease: optic atrophy
An optic nerve disease that is characterized the death of the retinal ganglion cell axons that comprise the optic nerve.
Identifier: DOID:5723
Synonyms: atrophy of optic disc
Parent terms: is a optic nerve disease; is a Atrophy
Child terms with annotated genes: deafness-dystonia-optic neuronopathy syndrome (2); infantile cerebellar-retinal degeneration (2); spastic ataxia (58); Warburg micro syndrome (4); SPOAN syndrome (1); mitochondrial DNA depletion syndrome 16B (1); Halperin-Birk syndrome (1); episodic mitochondrial myopathy with optic atrophy and reversible leukoencephalopathy (1); PEHO syndrome (3); X-linked mental retardation Gustavson type (1); childhood-onset dystonia with optic atrophy and basal ganglia abnormalities (1); 3-methylglutaconic aciduria type 3 (2); Behr syndrome (1); Childhood-onset Neurodegeneration with Ataxia, Tremor, Optic Atrophy, and Cognitive Decline (1); Progressive Encephalopathy with Amyotrophy and Optic Atrophy (1); Hereditary Optic Atrophies (64); CAPOS Syndrome (1); Neurodegeneration with Ataxia and Late-Onset Optic Atrophy (1); NEURODEVELOPMENTAL DISORDER PLUS OPTIC ATROPHY (1); ATAXIA, SPASTIC, CHILDHOOD-ONSET, AUTOSOMAL RECESSIVE, WITH OPTIC ATROPHY AND MENTAL RETARDATION (1); NEURODEGENERATION, INFANTILE-ONSET, WITH OPTIC ATROPHY AND BRAIN ABNORMALITIES (1)
